Organism: Homo sapiens
Source: miEAA, miRTarBase mature

microRNAs (103):
hsa-miR-526b-3p, hsa-miR-4514, hsa-miR-7151-3p, hsa-miR-31-5p, hsa-miR-200b-5p, hsa-miR-329-5p, hsa-miR-4269, hsa-miR-4471, hsa-miR-106a-5p, hsa-miR-20b-5p, hsa-miR-125a-3p, hsa-miR-3122, hsa-miR-3136-5p, hsa-miR-6513-5p, hsa-miR-4779, hsa-miR-4742-5p, hsa-miR-103a-3p, hsa-miR-639, hsa-miR-6516-5p, hsa-miR-5688, hsa-miR-106b-5p, hsa-miR-519d-3p, hsa-miR-6857-3p, hsa-miR-623, hsa-miR-4464,
hsa-miR-211-5p, hsa-miR-4748, hsa-miR-6715b-5p, hsa-miR-93-5p, hsa-miR-6733-5p, hsa-miR-302d-5p, hsa-miR-6895-5p, hsa-miR-374b-5p, hsa-miR-6715b-3p, hsa-miR-5047, hsa-miR-600, hsa-miR-133b, hsa-miR-887-5p, hsa-miR-6739-5p, hsa-miR-500a-5p, hsa-miR-17-5p, hsa-miR-6835-3p, hsa-miR-6758-5p, hsa-miR-4439, hsa-miR-3175, hsa-miR-4692, hsa-miR-561-3p, hsa-miR-552-3p, hsa-miR-4477a, hsa-miR-3185,
hsa-miR-107, hsa-miR-302b-5p, hsa-miR-4446-5p, hsa-miR-223-5p, hsa-miR-548ah-5p, hsa-miR-4755-5p, hsa-miR-495-3p, hsa-miR-324-5p, hsa-miR-20a-5p, hsa-miR-3913-5p, hsa-miR-4782-3p, hsa-miR-6855-3p, hsa-miR-374a-5p, hsa-miR-3153, hsa-miR-6809-5p, hsa-miR-877-5p, hsa-miR-219a-5p, hsa-miR-378a-3p, hsa-miR-4796-3p, hsa-miR-32-3p, hsa-miR-940, hsa-miR-193b-3p, hsa-miR-6832-3p, hsa-miR-450a-1-3p, hsa-miR-943,
hsa-miR-204-5p, hsa-miR-483-5p, hsa-miR-548e-5p, hsa-miR-605-3p, hsa-miR-4513, hsa-miR-5006-3p, hsa-miR-7156-3p, hsa-miR-6766-3p, hsa-miR-765, hsa-miR-3609, hsa-miR-1292-5p, hsa-miR-6856-5p, hsa-miR-139-3p, hsa-miR-6830-5p, hsa-miR-4790-3p, hsa-miR-302c-5p, hsa-miR-138-5p, hsa-miR-1236-3p, hsa-miR-4433b-5p, hsa-miR-8059, hsa-miR-6783-5p, hsa-miR-4646-3p, hsa-miR-6758-3p, hsa-miR-501-5p, hsa-miR-548at-5p,
hsa-miR-200a-5p, hsa-miR-1301-3p, hsa-miR-7106-5p

microRNA set: FOXC1
